Regulator: Hey1 (hairy/enhancer-of-split related with YRPW motif 1)
Species: Mus musculus
Database: RegNetwork

Targets (17):
Dll1, Dll4, Ep300, Gata2, Gdf2, Hey2, Heyl, Jag1, Maml1, Maml3, Notch1, Notch2, Notch3, Notch4, Nppa, Numb, Snw1
